# membrane coat

Organism: Sus scrofa
Source: Gene Ontology annotations
Aspect: cellular component
Evidence codes: IEA electronic annotation

Any of several different proteinaceous coats that can associate with membranes. Membrane coats include those formed by clathrin plus an adaptor complex, the COPI and COPII complexes, and possibly others. They are found associated with membranes on many vesicles as well as other membrane features such as pits and perhaps tubules.

Genes annotated directly: part of, IEA (26):
AP3B1, CHMP4A, COPG1, AP2A2, AP4B1, AP1S1, AP4E1, AP3S1, COPZ1, COPA, AP1G2, COPB2, AP1S3, AP1B1, CHMP2A, AP2A1, AP3B2, A0A8D0PG71, AP1G1, COPG2, AP3S2, COPB1, AP3D1, AP2S1, AP1S2,
AP2B1

Further genes annotated to more specific terms (55):
A0A8W4F9H1, AFTPH, AP1M1, AP1M2, AP2M1, AP3M1, AP3M2, AP4M1, AP4S1, AP5B1, AP5M1, AP5S1, AP5Z1, ARCN1, BAIAP2L2, CIDEB, CLBA1, CLINT1, CLTA, CLTB, CLTC, COPE, COPZ2, DAW1, DIPK2A,
ENTHD1, EPN1, EPN3, EPS15, EPS15L1, FCHO1, FCHO2, KCNQ5, KLHL12, NECAP2, PPP1R21, SAR1A, SAR1B, SCYL1, SEC13, SEC23A, SEC23B, SEC24A, SEC24B, SEC24C, SEC24D, SEC31A, SGIP1, SLC18A3, STON2,
SYNRG, TBC1D5, TMED3, VPS11, VPS18

Identifier: GO:0030117
Parent terms: is a membrane protein complex; part of cytoplasm; part of coated membrane
Child terms with annotated genes: clathrin coat (42); AP-type membrane coat adaptor complex (41); vesicle coat (55)
